Organism: Rattus norvegicus
Source: Alliance of Genome Resources disease annotations
Evidence codes: IEA electronic annotation

Associated genes (1):
- Trpv4 (transient receptor potential cation channel, subfamily V, member 4): implicated via orthology, IEA based on TRPV4 (Hsa)

Further genes annotated to more specific terms (1):
Ltbp3

Disease: brachyolmia
An osteochondrodysplasia characterized by generalized platyspondyly without significant long bone abnormalities and short stature.
Identifier: DOID:0050690
Synonyms: brachyrachia
Parent terms: is a osteochondrodysplasia
Child terms with annotated genes: brachyolmia-amelogenesis imperfecta syndrome (1)
